# Cebpa (CCAAT/enhancer binding protein alpha) (part 4 of 5)

Organism: Mus musculus
Source: TFLink, small- and large-scale evidence

Targets, continued:
Osbpl2, Osbpl3, Osbpl5, Osbpl6, Osbpl7, Osbpl8, Osbpl9, Oscar, Oscp1, Oser1, Osgep, Osgepl1, Osgin1, Osgin2, Osm, Osmr, Osr1, Osr2, Ost4, Ostc, Ostf1, Ostm1, Ostn, Otc, Otoa,
Otog, Otogl, Otol1, Otop1, Otop2, Otop3, Otor, Otos, Otp, Otub1, Otub2, Otud1, Otud3, Otud4, Otud5, Otud6b, Otud7a, Otud7b, Otulin, Otulinl, Otx1, Ovca2, Ovol1, Ovol2, Ovol3,
Oxa1l, Oxct1, Oxct2a, Oxgr1, Oxld1, Oxnad1, Oxr1, Oxsm, Oxsr1, Oxt, Oxtr, P2rx1, P2rx2, P2rx3, P2rx4, P2rx5, P2rx6, P2rx7, P2ry1, P2ry10, P2ry10b, P2ry12, P2ry13, P2ry14, P2ry2,
P2ry4, P2ry6, P3h1, P3h2, P3h3, P3h4, P4ha1, P4ha2, P4ha3, P4hb, P4htm, Pa2g4, Pabir1, Pabir2, Pabpc1, Pabpc1l, Pabpc4, Pabpc4l, Pabpc5, Pabpn1, Pabpn1l, Pacc1, Pacrg, Pacrgl, Pacs1,
Pacs2, Pacsin1, Pacsin2, Pacsin3, Padi2, Padi3, Padi4, Padi6, Paf1, Pafah1b1, Pafah1b2, Pafah1b3, Pafah2, Pag1, Pagr1a, Pagr1b, Pah, Paics, Paip1, Paip2, Paip2b, Pak1, Pak1ip1, Pak2, Pak3,
Pak4, Pak5, Pak6, Pakap, Palb2, Pald1, Palld, Palm, Palm3, Palmd, Pals1, Pals2, Pam, Pam16, Pamr1, Pan2, Pan3, Pank1, Pank2, Pank3, Pank4, Panx1, Panx2, Panx3, Paox,
Papln, Papola, Papolb, Papolg, Pappa2, Papss1, Papss2, Paqr3, Paqr4, Paqr5, Paqr6, Paqr7, Paqr8, Paqr9, Pard3, Pard3b, Pard6a, Pard6b, Pard6g, Parg, Park7, Parl, Parm1, Parn, Parp10,
Parp11, Parp12, Parp14, Parp16, Parp2, Parp3, Parp4, Parp6, Parp8, Parp9, Parpbp, Pars2, Parva, Parvb, Parvg, Pasd1, Pask, Pate1, Pate10, Pate12, Pate14, Pate2, Pate3, Pate7, Patj,
Patl1, Patl2, Patz1, Pawr, Pax1, Pax2, Pax4, Pax5, Pax6, Pax7, Pax8, Pax9, Paxbp1, Paxip1, Paxx, Pbdc1, Pbk, Pbld1, Pbld2, Pbp2, Pbrm1, Pbsn, Pbx1, Pbx2, Pbx3,
Pbx4, Pbxip1, Pcare, Pcbd1, Pcbd2, Pcbp1, Pcbp2, Pcbp3, Pcbp4, Pcca, Pccb, Pcdh1, Pcdh10, Pcdh11x, Pcdh12, Pcdh15, Pcdh17, Pcdh18, Pcdh19, Pcdh7, Pcdh9, Pcdha10, Pcdha11, Pcdha12, Pcdha3,
Pcdha4, Pcdha4b, Pcdha5, Pcdha7, Pcdhac1, Pcdhac2, Pcdhb1, Pcdhb10, Pcdhb12, Pcdhb13, Pcdhb14, Pcdhb15, Pcdhb16, Pcdhb17, Pcdhb19, Pcdhb2, Pcdhb21, Pcdhb22, Pcdhb3, Pcdhb4, Pcdhb5, Pcdhb7, Pcdhb9, Pcdhga1, Pcdhga11,
Pcdhga3, Pcdhga4, Pcdhga6, Pcdhga7, Pcdhga8, Pcdhga9, Pcdhgb1, Pcdhgb2, Pcdhgb5, Pcdhgb6, Pcdhgb7, Pcdhgc3, Pcdhgc4, Pced1a, Pced1b, Pcf11, Pcgf1, Pcgf2, Pcgf3, Pcgf5, Pcgf6, Pcid2, Pcif1, Pck1, Pck2,
Pclaf, Pclo, Pcm1, Pcmt1, Pcmtd1, Pcmtd2, Pcna, Pcnp, Pcnt, Pcnx1, Pcnx2, Pcnx3, Pcnx4, Pcolce, Pcolce2, Pcp2, Pcp4, Pcp4l1, Pcsk2, Pcsk4, Pcsk5, Pcsk6, Pcsk7, Pcsk9, Pctp,
Pcx, Pcyox1, Pcyox1l, Pcyt1a, Pcyt1b, Pcyt2, Pdap1, Pdcd10, Pdcd11, Pdcd1lg2, Pdcd2, Pdcd2l, Pdcd4, Pdcd5, Pdcd6, Pdcd6ip, Pdcd7, Pdcl, Pdcl2, Pdcl3, Pde10a, Pde11a, Pde12, Pde1a, Pde1b,
Pde1c, Pde2a, Pde3b, Pde4a, Pde4b, Pde4c, Pde4d, Pde4dip, Pde5a, Pde6a, Pde6b, Pde6c, Pde6d, Pde7a, Pde7b, Pde8a, Pde8b, Pde9a, Pdf, Pdgfa, Pdgfb, Pdgfc, Pdgfra, Pdgfrb, Pdgfrl,
Pdha1, Pdha2, Pdhb, Pdhx, Pdia2, Pdia3, Pdia4, Pdia5, Pdia6, Pdik1l, Pdilt, Pdk1, Pdk2, Pdk3, Pdk4, Pdlim1, Pdlim2, Pdlim4, Pdlim5, Pdlim7, Pdp1, Pdp2, Pdpk1, Pdpr, Pdrg1,
Pds5a, Pds5b, Pdss1, Pdss2, Pdx1, Pdxdc1, Pdxk, Pdxp, Pdyn, Pdzd2, Pdzd4, Pdzd7, Pdzd8, Pdzd9, Pdzk1, Pdzk1ip1, Pdzph1, Pdzrn3, Pdzrn4, Pea15a, Peak1, Pear1, Pebp1, Pecam1, Pecr,
Peds1, Pef1, Peg10, Peg12, Peg3, Peli1, Peli2, Peli3, Pelo, Pelp1, Pemt, Penk, Pepd, Pepf, Per1, Per2, Per3, Perm1, Perp, Pes1, Pet100, Pet117, Pex1, Pex10, Pex11a,
Pex11b, Pex11g, Pex12, Pex13, Pex14, Pex16, Pex19, Pex26, Pex3, Pex5, Pex5l, Pex6, Pex7, Pf4, Pfas, Pfdn1, Pfdn2, Pfdn4, Pfdn5, Pfdn6, Pfkfb1, Pfkfb2, Pfkfb3, Pfkfb4, Pfkl,
Pfkm, Pfkp, Pfn1, Pfn2, Pfn3, Pfn4, Pfpl, Pgam1, Pgam2, Pgam5, Pgap1, Pgap2, Pgap3, Pgap4, Pgap6, Pgbd1, Pgbd5, Pgd, Pgf, Pgghg, Pggt1b, Pgk1, Pgls, Pglyrp1, Pglyrp2,
Pglyrp4, Pgm1, Pgm2, Pgm2l1, Pgm3, Pgm5, Pgp, Pgpep1, Pgpep1l, Pgrmc1, Pgrmc2, Pgs1, Phactr1, Phactr2, Phactr3, Phactr4, Phax, Phb1, Phb2, Phc2, Phc3, Pheta1, Pheta2, Phf1, Phf10,
Phf11, Phf11a, Phf11b, Phf11c, Phf12, Phf13, Phf14, Phf19, Phf2, Phf20, Phf20l1, Phf21a, Phf21b, Phf23, Phf24, Phf3, Phf5a, Phf6, Phf7, Phf8, Phgdh, Phgr1, Phip, Phka1, Phka2,
Phkb, Phkg1, Phkg2, Phlda1, Phlda2, Phlda3, Phldb1, Phldb2, Phldb3, Phlpp1, Phlpp2, Phospho1, Phospho2, Phox2a, Phox2b, Phpt1, Phrf1, Phtf1, Phtf2, Phxr2, Phxr4, Phyh, Phyhd1, Phyhip, Phyhipl,
Phykpl, Pi15, Pi16, Pi4k2a, Pi4k2b, Pi4ka, Pi4kb, Pianp, Pias1, Pias2, Pias3, Pias4, Pibf1, Picalm, Pick1, Pid1, Pidd1, Pierce2, Piezo1, Piezo2, Pif1, Piga, Pigb, Pigc, Pigf,
Pigg, Pigh, Pigk, Pigl, Pigm, Pign, Pigo, Pigp, Pigq, Pigr, Pigs, Pigt, Pigu, Pigv, Pigw, Pigx, Pigyl, Pigz, Pih1d1, Pih1d2, Pik3ap1, Pik3c2a, Pik3c2b, Pik3c2g, Pik3c3,
Pik3ca, Pik3cb, Pik3cd, Pik3cg, Pik3ip1, Pik3r1, Pik3r2, Pik3r3, Pik3r4, Pik3r5, Pik3r6, Pikfyve, Pilra, Pilrb1, Pilrb2, Pim2, Pim3, Pimreg, Pin1, Pin1rt1, Pin4, Pink1, Pinlyp, Pinx1, Pip4k2a,
Pip4k2b, Pip4k2c, Pip4p1, Pip4p2, Pip5k1a, Pip5k1b, Pip5k1c, Pip5kl1, Pipox, Pir, Pira13, Pisd, Pithd1, Pitpna, Pitpnb, Pitpnc1, Pitpnm1, Pitpnm2, Pitpnm3, Pitrm1, Pitx1, Pitx2, Pitx3, Piwil1, Piwil4,
Pja1, Pja2, Pjvk, Pkd1, Pkd1l1, Pkd1l2, Pkd2, Pkd2l1, Pkd2l2, Pkdcc, Pkdrej, Pkhd1, Pkhd1l1, Pkia, Pkib, Pkig, Pklr, Pkm, Pkmyt1, Pkn1, Pkn2, Pkn3, Pknox1, Pknox2, Pkp1,
Pkp2, Pkp3, Pkp4, Pla1a, Pla2g10, Pla2g12a, Pla2g12b, Pla2g15, Pla2g1b, Pla2g2a, Pla2g2c, Pla2g2d, Pla2g2e, Pla2g2f, Pla2g3, Pla2g4a, Pla2g4b, Pla2g4c, Pla2g4e, Pla2g4f, Pla2g5, Pla2g6, Pla2g7, Pla2r1, Plaa,
Plaat3, Plaat5, Plac1, Plac8, Plag1, Plagl1, Plagl2, Plat, Plau, Plaur, Plb1, Plbd1, Plbd2, Plcb1, Plcb2, Plcb3, Plcb4, Plcd1, Plcd3, Plcd4, Plce1, Plcg1, Plcg2, Plch1, Plch2,
Plcl1, Plcl2, Plcxd1, Plcxd2, Pld1, Pld2, Pld3, Pld4, Pld5, Pld6, Plec, Plek, Plek2, Plekha1, Plekha2, Plekha3, Plekha4, Plekha5, Plekha6, Plekha7, Plekha8, Plekhb1, Plekhb2, Plekhd1, Plekhf1,
Plekhf2, Plekhg1, Plekhg2, Plekhg3, Plekhg4, Plekhg5, Plekhg6, Plekhh1, Plekhh2, Plekhh3, Plekhj1, Plekhm1, Plekhm2, Plekhm3, Plekho1, Plekho2, Plet1, Plg, Plgrkt, Plin1, Plin2, Plin3, Plin4, Plin5, Plk1,
Plk2, Plk3, Plk4, Plk5, Pln, Plod1, Plod2, Plod3, Plp1, Plp2, Plpbp, Plpp1, Plpp2, Plpp3, Plpp4, Plpp5, Plpp6, Plpp7, Plppr1, Plppr2, Plppr3, Plppr4, Plppr5, Plrg1, Pls1,
Pls3, Plscr1, Plscr1l1, Plscr2, Plscr3, Pltp, Plvap, Plxdc1, Plxdc2, Plxna1, Plxna2, Plxna3, Plxna4, Plxnb1, Plxnb2, Plxnb3, Plxnc1, Plxnd1, Pm20d1, Pm20d2, Pmaip1, Pmel, Pmepa1, Pmf1, Pmfbp1,
Pml, Pmm1, Pmm2, Pmp2, Pmp22, Pmpca, Pmpcb, Pms1, Pms2, Pmvk, Pnck, Pnisr, Pnkd, Pnkp, Pnldc1, Pnliprp1, Pnliprp2, Pnma1, Pnma5, Pnmt, Pnn, Pno1, Pnoc, Pnp, Pnp2,
Pnpla1, Pnpla2, Pnpla3, Pnpla5, Pnpla6, Pnpla7, Pnpla8, Pnpo, Pnpt1, Pnrc1, Pnrc2, Poc1a, Poc1b, Poc5, Podn, Podnl1, Podxl, Podxl2, Pofut1, Pofut2, Pofut4, Pogk, Poglut1, Poglut2, Poglut3,
Pogz, Pola1, Pola2, Polb, Pold1, Pold2, Pold3, Pold4, Poldip2, Poldip3, Pole, Pole2, Pole3, Pole4, Polg, Polg2, Polh, Poli, Polk, Poll, Polm, Poln, Polq, Polr1a, Polr1b,
Polr1c, Polr1d, Polr1e, Polr1f, Polr1g, Polr1h, Polr1has, Polr2a, Polr2b, Polr2c, Polr2d, Polr2e, Polr2f, Polr2g, Polr2h, Polr2i, Polr2j, Polr2k, Polr2l, Polr2m, Polr3a, Polr3b, Polr3c, Polr3d, Polr3e,
Polr3f, Polr3g, Polr3gl, Polr3h, Polr3k, Polrmt, Pom121, Pom121l12, Pom121l2, Pomc, Pomgnt1, Pomk, Pomp, Pomt1, Pomt2, Pon1, Pon2, Pon3, Pop1, Pop4, Pop5, Pop7, Popdc1, Popdc2, Popdc3,
Por, Porcn, Postn, Pot1a, Pot1b, Potefam1, Pou1f1, Pou2af1, Pou2af3, Pou2f1, Pou2f2, Pou3f2, Pou3f3, Pou4f1, Pou4f3, Pou5f1, Pou5f2, Pou6f1, Pou6f2, Pp2d1, Ppa1, Ppa2, Ppan, Ppara, Ppard,
Pparg, Ppargc1a, Ppargc1b, Ppat, Ppbp, Ppcdc, Ppcs, Ppdpf, Ppef1, Ppef2, Ppfia1, Ppfia2, Ppfia3, Ppfia4, Ppfibp1, Ppfibp2, Pphln1, Ppia, Ppib, Ppic, Ppid, Ppie, Ppif, Ppig, Ppih,
Ppil1, Ppil2, Ppil3, Ppil4, Ppil6, Ppip5k1, Ppip5k2, Ppl, Ppm1a, Ppm1b, Ppm1d, Ppm1e, Ppm1f, Ppm1g, Ppm1h, Ppm1j, Ppm1k, Ppm1l, Ppm1m, Ppm1n, Ppme1, Ppox, Ppp1ca, Ppp1cb, Ppp1cc,
Ppp1r10, Ppp1r11, Ppp1r12a, Ppp1r12b, Ppp1r12c, Ppp1r13b, Ppp1r13l, Ppp1r14a, Ppp1r14b, Ppp1r14bl, Ppp1r14c, Ppp1r14d, Ppp1r15a, Ppp1r15b, Ppp1r16a, Ppp1r16b, Ppp1r17, Ppp1r18, Ppp1r1a, Ppp1r1b, Ppp1r1c, Ppp1r2, Ppp1r21, Ppp1r26, Ppp1r35,
Ppp1r36dn, Ppp1r37, Ppp1r3a, Ppp1r3b, Ppp1r3c, Ppp1r3d, Ppp1r3e, Ppp1r3f, Ppp1r3g, Ppp1r42, Ppp1r7, Ppp1r8, Ppp1r9a, Ppp1r9b, Ppp2ca, Ppp2cb, Ppp2r1a, Ppp2r1b, Ppp2r2a, Ppp2r2b, Ppp2r2c, Ppp2r2d, Ppp2r3a, Ppp2r3c, Ppp2r3d,
Ppp2r5a, Ppp2r5b, Ppp2r5c, Ppp2r5d, Ppp2r5e, Ppp3ca, Ppp3cb, Ppp3cc, Ppp3r1, Ppp3r2, Ppp4c, Ppp4r1, Ppp4r2, Ppp4r3a, Ppp4r3b, Ppp4r4, Ppp5c, Ppp6c, Ppp6r1, Ppp6r2, Ppp6r3, Pprc1, Ppt1, Ppt2, Pptc7,
Ppwd1, Ppy, Pqbp1, Pradc1, Praf2, Prag1, Pram1, Pramel11, Pramel12, Pramel14, Pramel17, Pramel23, Pramel31, Pramel4, Pramel52-ps, Pramel6, Pramel61, Pramex1, Prb1a, Prb1c, Prc1, Prcc, Prcd, Prcp, Prdm1,
Prdm10, Prdm11, Prdm12, Prdm13, Prdm14, Prdm15, Prdm16, Prdm2, Prdm4, Prdm5, Prdm6, Prdm8, Prdm9, Prdx1, Prdx2, Prdx3, Prdx4, Prdx5, Prdx6, Prdx6b, Preb, Prelid1, Prelid2, Prelid3a, Prelid3b,
Prep, Prepl, Prex1, Prex2, Prf1, Prg2, Prg3, Prg4, Prickle1, Prickle2, Prickle3, Prickle4, Prim1, Prim2, Prima1, Primpol, Prkaa1, Prkaa2, Prkab1, Prkab2, Prkaca, Prkacb, Prkag1, Prkag2, Prkag3,
Prkar1a, Prkar1b, Prkar2a, Prkar2b, Prkca, Prkcb, Prkcd, Prkce, Prkcg, Prkch, Prkci, Prkcq, Prkcsh, Prkcz, Prkd1, Prkd2, Prkd3, Prkdc, Prkg1, Prkg2, Prkn, Prkra, Prkrip1, Prkx, Prl2c1,
Prl2c3, Prl3a1, Prl3c1, Prl4a1, Prl5a1, Prl6a1, Prl7a1, Prl7b1, Prl7c1, Prl8a1, Prlhr, Prlr, Prm1, Prm2, Prmt2, Prmt3, Prmt5, Prmt6, Prmt7, Prmt8, Prmt9, Prn, Prnd, Prnp, Prob1,
Proc, Proca1, Procr, Prodh, Prodh2, Prok1, Prok2, Prokr1, Prol1, Prom1, Prom2, Prop1, Prorp, Prorsd1, Pros1, Proser1, Proser2, Proser3, Prox1, Prox2, Proz, Prpf18, Prpf19, Prpf3, Prpf31,
Prpf38a, Prpf38b, Prpf39, Prpf4, Prpf40a, Prpf40b, Prpf4b, Prpf6, Prpf8, Prph2, Prps1, Prps1l1, Prps1l3, Prps2, Prpsap1, Prpsap2, Prr11, Prr12, Prr13, Prr14, Prr14l, Prr15, Prr15l, Prr18, Prr19,
Prr23a2, Prr23a3, Prr27, Prr29, Prr3, Prr33, Prr35, Prr36, Prr5, Prr5l, Prr7, Prrc1, Prrc2a, Prrc2b, Prrc2c, Prrg1, Prrg2, Prrg3, Prrg4, Prrt1b, Prrt2, Prrt3, Prrt4, Prrx1, Prrx2,
Prss1, Prss12, Prss16, Prss2, Prss21, Prss23, Prss27, Prss29, Prss32, Prss36, Prss37, Prss38, Prss39, Prss3b, Prss40, Prss41, Prss43, Prss44, Prss45, Prss46, Prss47, Prss48, Prss50, Prss51, Prss52,
Prss53, Prss55, Prss56, Prss57, Prss59, Prtg, Prtn3, Prune1, Prune2, Prx, Prxl2a, Prxl2b, Prxl2c, Psap, Psapl1, Psat1, Psd, Psd2, Psd3, Psd4, Psen1, Psen2, Psenen, Psg16, Psg18,
Psg21, Psg22, Psg26, Psg29, Psip1, Pskh1, Psma1, Psma2, Psma3, Psma4, Psma5, Psma6, Psma7, Psma8, Psmb1, Psmb10, Psmb11, Psmb2, Psmb3, Psmb4, Psmb5, Psmb6, Psmb7, Psmb8, Psmb9,
Psmc1, Psmc2, Psmc3, Psmc3ip, Psmc4, Psmc5, Psmc6, Psmd1, Psmd10, Psmd11, Psmd12, Psmd13, Psmd14, Psmd2, Psmd3, Psmd4, Psmd5, Psmd6, Psmd7, Psmd8, Psmd9, Psme1, Psme2, Psme3, Psme3ip1,
Psme4, Psmf1, Psmg1, Psmg2, Psmg3, Psmg4, Psors1c2, Pspc1, Psph, Pspn, Psrc1, Pstk, Pstpip1, Pstpip2, Ptafr, Ptbp1, Ptbp2, Ptbp3, Ptcd1, Ptcd2, Ptcd3, Ptch1, Ptch2, Ptchd1, Ptchd1as,
Ptchd3, Ptchd4, Ptdss1, Ptdss2, Pten, Pter, Ptf1a, Ptgdr, Ptgdr2, Ptgds, Ptger1, Ptger2, Ptger3, Ptger4, Ptges, Ptges2, Ptges3, Ptges3l, Ptgfr, Ptgfrn, Ptgir, Ptgis, Ptgr2, Ptgr3, Ptgs1,
Ptgs2, Pth1r, Pth2r, Ptk2, Ptk2b, Ptk6, Ptk7, Ptma, Ptms, Ptov1, Ptp4a1, Ptp4a2, Ptp4a3, Ptpa, Ptpdc1, Ptpn1, Ptpn11, Ptpn12, Ptpn13, Ptpn14, Ptpn18, Ptpn2, Ptpn20, Ptpn21, Ptpn22,
Ptpn23, Ptpn3, Ptpn4, Ptpn5, Ptpn6, Ptpn7, Ptpn9, Ptpra, Ptprb, Ptprc, Ptprcap, Ptprd, Ptpre, Ptprf, Ptprg, Ptprh, Ptprj, Ptprk, Ptprm, Ptprn, Ptpro, Ptprq, Ptprr, Ptprs, Ptpru,
Ptrh1, Ptrh2, Ptrhd1, Pts, Pttg1, Pttg1ip, Ptx3, Ptx4, Puf60, Pum1, Pum2, Pum3, Pura, Purb, Purg, Pus1, Pus10, Pus3, Pus7, Pus7l, Pusl1, Pvalb, Pvr, Pwp1, Pwp2,
Pwwp2a, Pwwp2b, Pwwp3a, Pxdc1, Pxdn, Pxk, Pxmp2, Pxmp4, Pxn, Pxt1, Pxylp1, Pycard, Pycr1, Pycr2, Pycr3, Pygb, Pygl, Pygm, Pygo1, Pygo2, Pym1, Pyroxd1, Pyroxd2, Pyurf, Pyy,
Pzp2, Qars1, Qdpr, Qki, Qng1, Qpct, Qpctl, Qprt, Qrfp, Qrfpr, Qrfprl, Qrich1, Qrich2, Qrsl1, Qser1, Qsox1, Qsox2, Qtgal, Qtman, Qtrt1, Qtrt2, R3hcc1, R3hcc1l, R3hdm1, R3hdm2,
R3hdm4, Rab10, Rab11a, Rab11b, Rab11fip1, Rab11fip2, Rab11fip3, Rab11fip4, Rab11fip5, Rab12, Rab13, Rab14, Rab15, Rab17, Rab18, Rab19, Rab1a, Rab1b, Rab20, Rab21, Rab22a, Rab23, Rab24, Rab25, Rab26,
Rab27a, Rab27b, Rab28, Rab29, Rab2a, Rab2b, Rab30, Rab31, Rab32, Rab33a, Rab33b, Rab34, Rab35, Rab36, Rab37, Rab38, Rab39a, Rab39b, Rab3a, Rab3b, Rab3c, Rab3d, Rab3gap1, Rab3gap2, Rab3il1,
Rab3ip, Rab40b, Rab40c, Rab42, Rab43, Rab44, Rab4a, Rab4b, Rab5a, Rab5b, Rab5c, Rab5if, Rab6a, Rab7, Rab7b, Rab8a, Rab8b, Rab9, Rab9b, Rabac1, Rabep1, Rabep2, Rabepk, Rabgap1, Rabgap1l,
Rabgef1, Rabggta, Rabggtb, Rabif, Rabl2, Rabl3, Rabl6, Rac1, Rac2, Rac3, Racgap1, Rack1, Rad1, Rad17, Rad18, Rad21, Rad21l, Rad23a, Rad23b, Rad50, Rad51, Rad51ap1, Rad51ap2, Rad51b, Rad51c,
Rad51d, Rad52, Rad54b, Rad54l, Rad54l2, Rad9a, Rad9b, Radil, Radx, Rae1, Raet1e, Raf1, Rag1, Rag2, Rai1, Rai14, Rai2, Rala, Ralb, Ralbp1, Ralgapa1, Ralgapa2, Ralgapb, Ralgds, Ralgps1,
Ralgps2, Raly, Ralyl, Ramac, Ramacl, Ramp1, Ramp2, Ramp3, Ran, Ranbp1, Ranbp10, Ranbp17, Ranbp2, Ranbp3, Ranbp3l, Ranbp6, Ranbp9, Rangap1, Rangrf, Rap1a, Rap1b, Rap1gap, Rap1gap2, Rap1gds1, Rap2a,
Rap2b, Rap2c, Rapgef1, Rapgef2, Rapgef3, Rapgef4, Rapgef5, Rapgef6, Rapgefl1, Raph1, Rapsn, Rara, Rarb, Rarg, Rarres1, Rarres2, Rars1, Rars2, Rasa1, Rasa2, Rasa3, Rasa4, Rasal1, Rasal2, Rasal3,
Rasd1, Rasd2, Rasef, Rasgef1a, Rasgef1b, Rasgef1c, Rasgrf1, Rasgrf2, Rasgrp1, Rasgrp2, Rasgrp3, Rasgrp4, Rasip1, Rasl10a, Rasl10b, Rasl11a, Rasl11b, Rasl12, Rasl2-9, Rassf1, Rassf10, Rassf2, Rassf3, Rassf4, Rassf5,
Rassf6, Rassf7, Rassf8, Rassf9, Raver1, Raver2, Rax, Rb1, Rb1cc1, Rbak, Rbbp4, Rbbp5, Rbbp6, Rbbp7, Rbbp8, Rbbp8nl, Rbbp9, Rbck1, Rbfa, Rbfox1, Rbfox2, Rbfox3, Rbis, Rbks, Rbl1,
Rbl2, Rbm10, Rbm11, Rbm12, Rbm12b1, Rbm12b2, Rbm14, Rbm15, Rbm15b, Rbm17, Rbm18, Rbm19, Rbm20, Rbm22, Rbm24, Rbm25, Rbm26, Rbm27, Rbm28, Rbm3, Rbm33, Rbm34, Rbm38, Rbm39, Rbm4,
Rbm41, Rbm42, Rbm43, Rbm44, Rbm45, Rbm46, Rbm47, Rbm48, Rbm4b, Rbm5, Rbm6, Rbm7, Rbm8a, Rbms1, Rbms2, Rbms3, Rbmx, Rbmx2, Rbmxl1, Rbmxl2, Rbp1, Rbp2, Rbp4, Rbp7, Rbpj,
Rbpjl, Rbpms, Rbpms2, Rbsn, Rbx1, Rc3h1, Rc3h2, Rcan1, Rcan2, Rcan3, Rcbtb1, Rcbtb2, Rcc1, Rcc1l, Rcc2, Rccd1, Rce1, Rchy1, Rcl1, Rcn1, Rcn2, Rcn3, Rcor1, Rcor2, Rcor3,
Rcsd1, Rd3, Rd3l, Rdh1, Rdh10, Rdh11, Rdh12, Rdh13, Rdh14, Rdh16, Rdh16f1, Rdh16f2, Rdh5, Rdh7, Rdh8, Rdh9, Rdm1, Rdx, Rec114, Rec8, Reck, Recql, Recql4, Recql5, Reep1,
Reep2, Reep3, Reep4, Reep5, Reep6, Reg3b, Reg3g, Reg4, Rela, Relb, Relch, Rell1, Rell2, Reln, Relt, Rem1, Rem2, Ren1, Renbp, Repin1, Reps1, Reps2, Rer1, Rere, Rerg,
Resf1, Resp18, Rest, Retn, Retnlg, Retreg1, Retreg2, Retreg3, Retsat, Rev1, Rev3l, Rex1bd, Rex2, Rexo1, Rexo2, Rexo4, Rexo5, Rfc1, Rfc2, Rfc3, Rfc4, Rfc5, Rfesd, Rffl, Rfk,
Rflna, Rflnb, Rfng, Rft1, Rftn1, Rftn2, Rfwd3, Rfx1, Rfx2, Rfx3, Rfx4, Rfx5, Rfx6, Rfx7, Rfx8, Rfxank, Rfxap, Rgcc, Rgl1, Rgl2, Rgl3, Rgma, Rgmb, Rgn, Rgp1,
Rgr, Rgs1, Rgs10, Rgs11, Rgs12, Rgs13, Rgs14, Rgs16, Rgs17, Rgs18, Rgs19, Rgs2, Rgs20, Rgs21, Rgs22, Rgs3, Rgs4, Rgs5, Rgs6, Rgs7, Rgs7bp, Rgs8, Rgs9, Rgs9bp, Rgsl1,
Rhag, Rhbdd1, Rhbdd2, Rhbdd3, Rhbdf1, Rhbdf2, Rhbdl1, Rhbdl2, Rhbdl3, Rhbg, Rhcg, Rhd, Rheb, Rhebl1, Rhno1, Rho, Rhoa, Rhob, Rhobtb1, Rhobtb2, Rhobtb3, Rhoc, Rhod, Rhof, Rhog,
Rhoh, Rhoj, Rhoq, Rhot1, Rhot2, Rhou, Rhox13, Rhpn1, Rhpn2, Ribc1, Ribc2, Ric1, Ric3, Ric8a, Ric8b, Rictor, Rida, Rif1, Rigi, Rilp, Rilpl1, Rilpl2, Rimbp2, Rimbp3, Rimkla,
Rimklb, Rims1, Rims2, Rims3, Rims4, Rin1, Rin2, Rin3, Ring1, Rinl, Rint1, Riok1, Riok2, Riok3, Riox1, Riox2, Ripk1, Ripk2, Ripk3, Ripk4, Ripor1, Ripor2, Ripor3, Ripply1, Ripply2,
Ripply3, Rit1, Rit2, Rita1, Rlbp1, Rlf, Rlim, Rln1, Rln3, Rmc1, Rmdn1, Rmdn2, Rmdn3, Rmi1, Rmi2, Rmnd1, Rmnd5a, Rmnd5b, Rmp64, Rnase10, Rnase11, Rnase12, Rnase13, Rnase2a, Rnase2b,
Rnase4, Rnase6, Rnaseh1, Rnaseh2a, Rnaseh2b, Rnaseh2c, Rnasek, Rnasel, Rnaset2a, Rnaset2b, Rnd1, Rnd2, Rnd3, Rnf10, Rnf103, Rnf11, Rnf111, Rnf113a1, Rnf113a2, Rnf114, Rnf115, Rnf121, Rnf122, Rnf123, Rnf125,
Rnf126, Rnf128, Rnf13, Rnf130, Rnf135, Rnf138, Rnf138rt1, Rnf139, Rnf14, Rnf141, Rnf144a, Rnf144b, Rnf145, Rnf146, Rnf148, Rnf149, Rnf150, Rnf151, Rnf152, Rnf157, Rnf166, Rnf167, Rnf168, Rnf169, Rnf17,
Rnf170, Rnf181, Rnf182, Rnf183, Rnf185, Rnf186, Rnf187, Rnf19a, Rnf19b, Rnf2, Rnf20, Rnf207, Rnf208, Rnf212, Rnf213, Rnf214, Rnf215, Rnf216, Rnf217, Rnf220, Rnf222, Rnf224, Rnf225, Rnf227, Rnf24,
Rnf25, Rnf26, Rnf31, Rnf32, Rnf34, Rnf38, Rnf39, Rnf4, Rnf40, Rnf41, Rnf43, Rnf44, Rnf5, Rnf6, Rnf7, Rnf7l, Rnf8, Rnft1, Rnft2, Rngtt, Rnh1, Rnls, Rnmt, Rnpc3, Rnpep,
Rnpepl1, Rnps1, Ro60, Robo1, Robo2, Robo3, Robo4, Rock1, Rock2, Rogdi, Rom1, Romo1, Ropn1, Ropn1l, Ror1, Ror2, Rora, Rorb, Rorc, Ros1, Rp1, Rp2, RP23-233O1.1, Rp9, Rpa1,
Rpa3, Rpain, Rpap1, Rpap2, Rpap3, Rpe, Rpe65, Rpf1, Rpf2, Rpgr, Rpgrip1, Rpgrip1l, Rph3a, Rph3al, Rpia, Rpl10, Rpl10a, Rpl11, Rpl12, Rpl13, Rpl13a, Rpl14, Rpl15, Rpl17, Rpl18,
Rpl18a, Rpl19, Rpl21, Rpl22, Rpl22l1, Rpl23, Rpl23a, Rpl24, Rpl26, Rpl27, Rpl27a, Rpl28, Rpl29, Rpl3, Rpl30, Rpl31, Rpl32, Rpl34, Rpl35, Rpl35a, Rpl36, Rpl36-ps4, Rpl36a, Rpl36a-ps1, Rpl37,
Rpl37a, Rpl38, Rpl39, Rpl39l, Rpl3l, Rpl4, Rpl41, Rpl5, Rpl6, Rpl7, Rpl7a, Rpl7l1, Rpl8, Rpl9, Rpl9-ps1, Rpl9-ps6, Rplp0, Rplp1, Rplp2, Rpn1, Rpn2, Rpp14, Rpp21, Rpp25l, Rpp30,
Rpp38, Rpp40, Rprd1a, Rprd1b, Rprd2, Rprm, Rprml, Rps10, Rps11, Rps12, Rps13, Rps14, Rps15, Rps15a, Rps16, Rps17, Rps18, Rps19, Rps19bp1, Rps2, Rps20, Rps21, Rps23, Rps23rg1, Rps24,
Rps25, Rps26, Rps27, Rps27a, Rps27l, Rps28, Rps29, Rps3, Rps3a1, Rps4x, Rps5, Rps6, Rps6ka1, Rps6ka2, Rps6ka3, Rps6ka4, Rps6ka5, Rps6kb1, Rps6kb2, Rps6kc1, Rps6kl1, Rps7, Rps8, Rps9, Rpsa,
Rptn, Rptor, Rpusd1, Rpusd2, Rpusd3, Rpusd4, Rrad, Rraga, Rragb, Rragc, Rragd, Rras, Rras2, Rrbp1, Rreb1, Rrm1, Rrm2, Rrm2b, Rrn3, Rrp1, Rrp12, Rrp15, Rrp1b, Rrp36, Rrp7a,
Rrp8, Rrp9, Rrs1, Rsad1, Rsad2, Rsbn1, Rsbn1l, Rsf1, Rskr, Rsl1, Rsl1d1, Rsl24d1, Rsph1, Rsph10b, Rsph14, Rsph3a, Rsph3b, Rsph4a, Rsph6a, Rsph9, Rspo1, Rspo2, Rspo3, Rspry1, Rsrc1,
Rsrc2, Rsrp1, Rsu1, Rtbdn, Rtca, Rtcb, Rtel1, Rtf1, Rtf2, Rtkn, Rtkn2, Rtl3, Rtl5, Rtl6, Rtl8b, Rtl8c, Rtl9, Rtn1, Rtn2, Rtn3, Rtn4, Rtn4ip1, Rtn4r, Rtn4rl1, Rtn4rl2,
Rtp2, Rtp3, Rtp4, Rtraf, Rttn, Rubcn, Rubcnl, Rufy1, Rufy2, Rufy3, Rufy4, Rundc1, Rundc3a, Rundc3b, Runx1t1, Runx2, Runx3, Rusc1, Rusc2, Rusf1, Ruvbl1, Ruvbl2, Rwdd1, Rwdd2a, Rwdd2b,
Rwdd3, Rwdd4a, Rxfp1, Rxfp2, Rxfp3, Rxfp4, Rxra, Rxrb, Rxrg, Rxylt1, Rybp, Ryk, Ryr1, Ryr2, Ryr3, S100a1, S100a10, S100a11, S100a13, S100a14, S100a16, S100a2, S100a3, S100a4, S100a5,
S100a6, S100a7a, S100a7l2, S100a8, S100a9, S100b, S100g, S100pbp, S100z, S1pr1, S1pr2, S1pr3, S1pr4, S1pr5, Saa1, Saa2, Saa3, Saa4, Saal1, Sac3d1, Sack1a, Sack1b, Sack1c, Sack1d, Sack1e,
Sack1g, Sack1h, Sacm1l, Sacs, Sae1, Safb, Safb2, Sag, Sall2, Sall3, Sall4, Samd1, Samd10, Samd11, Samd12, Samd13, Samd14, Samd15, Samd3, Samd4, Samd5, Samd7, Samd8, Samd9l, Samhd1,
Samm50, Samsn1, Samtor, Sanbr, Sap25, Sap30, Sap30bp, Sap30l, Sapcd1, Sapcd2, Sar1a, Sar1b, Saraf, Sardh, Sarm1, Sarnp, Sars1, Sars2, Sart1, Sart3, Sash1, Sash3, Sass6, Sat1, Sat2,
Satb1, Satb2, Satl1, Sav1, Saxo1, Saxo2, Saxo5, Saxo6, Saysd1, Sbds, Sbf1, Sbf2, Sbk1, Sbk2, Sbk3, Sbno1, Sbno2, Sbp, Sbpl, Sbsn, Sbspon, Sc5d, Scaf1, Scaf11, Scaf4,
Scaf8, Scai, Scamp1, Scamp2, Scamp3, Scamp4, Scamp5, Scand1, Scap, Scaper, Scara3, Scara5, Scarb1, Scarb2, Scarf1, Scarf2, Scart2, Sccpdh, Scd1, Scd2, Scd3, Scd4, Scel, Scfd1, Scfd2,
Scg3, Scg5, Scgb1a1, Scgb1b3, Scgb1b30, Scgb1c1, Scgb2a2, Scgb2b24, Scgb2b27, Scgb2b3, Scgb3a1, Scgn, Schip1, Scimp, Scin, Sclt1, Scly, Scmh1, Scml2, Scml4, Scn1a, Scn1b, Scn2a, Scn2b, Scn3a,
Scn3b, Scn4a, Scn4b, Scn5a, Scn8a, Scn9a, Scnm1, Scnn1a, Scnn1b, Scnn1g, Sco1, Sco2, Scoc, Scp2, Scp2d1, Scpep1, Scrg1, Scrib, Scrn1, Scrn2, Scrn3, Scrt1, Scrt2, Sct, Sctr,
Scube1, Scube2, Scube3, Scx, Scyl1, Scyl2, Scyl3, Sdad1, Sdc1, Sdc2, Sdc3, Sdc4, Sdcbp, Sdcbp2, Sdccag8, Sde2, Sdf2, Sdf2l1, Sdf4, Sdha, Sdhaf1, Sdhaf2, Sdhaf3, Sdhaf4, Sdhb,
Sdhc, Sdhd, Sdk1, Sdk2, Sdr16c5, Sdr39u1, Sdr42e1, Sdr9c7, Sds, Sdsl, Sec11a, Sec11c, Sec13, Sec14l1, Sec14l2, Sec14l3, Sec14l4, Sec14l5, Sec16a, Sec16b, Sec22a, Sec22b, Sec22c, Sec23a, Sec23b,
Sec23ip, Sec24a, Sec24b, Sec24c, Sec24d, Sec31a, Sec31b, Sec61a1, Sec61a2, Sec61b, Sec61bl, Sec61g, Sec62, Sec63, Secisbp2, Secisbp2l, Sectm1a, Sectm1b, Seh1l, Sel1l, Sel1l2, Sel1l3, Sele, Selenbp1, Selenbp2,
Selenof, Selenoh, Selenoi, Selenok, Selenom, Selenon, Selenoo, Selenop, Selenos, Selenot, Selenov, Selenow, Sell, Selp, Selplg, Sem1, Sema3a, Sema3b, Sema3c, Sema3d, Sema3e, Sema3f, Sema3g, Sema4a, Sema4b,
Sema4c, Sema4d, Sema4g, Sema5a, Sema5b, Sema6a, Sema6b, Sema6c, Sema6d, Senp1, Senp2, Senp3, Senp5, Senp6, Senp7, Senp8, Sephs1, Sephs2, Sepsecs, Septin1, Septin10, Septin11, Septin12, Septin14, Septin2,
Septin3, Septin4, Septin5, Septin6, Septin7, Septin8, Septin9, Serac1, Serbp1, Serf1, Serf2, Sergef, Serhl, Serinc1, Serinc3, Serinc4, Serinc5, Serp1, Serp2, Serpina10, Serpina11, Serpina12, Serpina16, Serpina1a, Serpina1b,
Serpina1c, Serpina1d, Serpina1e, Serpina1f, Serpina3a, Serpina3b, Serpina3c, Serpina3f, Serpina3g, Serpina3i, Serpina3k, Serpina3m, Serpina3n, Serpina5, Serpina6, Serpina7, Serpina9, Serpinb10, Serpinb12, Serpinb1a, Serpinb1b, Serpinb1c, Serpinb2, Serpinb3a, Serpinb3d,
Serpinb5, Serpinb6a, Serpinb6b, Serpinb6c, Serpinb6d, Serpinb7, Serpinb8, Serpinb9, Serpinb9d, Serpinb9e, Serpinb9f, Serpinb9g, Serpinc1, Serpind1, Serpine1, Serpine2, Serpine3, Serpinf1, Serpinf2, Serping1, Serpinh1, Serpini1, Sertad1, Sertad2, Sertad3,
Sertad4, Sertm1, Sesn1, Sesn2, Sesn3, Sestd1, Set, Setbp1, Setd1a, Setd1b, Setd2, Setd3, Setd5, Setd6, Setd7, Setdb2, Setmar, Setx, Sez6, Sez6l, Sez6l2, Sf1, Sf3a1, Sf3a2, Sf3a3,
Sf3b1, Sf3b2, Sf3b3, Sf3b4, Sf3b6, Sfi1, Sfmbt1, Sfmbt2, Sfn, Sfpq, Sfr1, Sfrp1, Sfrp2, Sfrp4, Sfswap, Sft2d1, Sft2d2, Sfta2, Sftpb, Sftpc, Sfxn1, Sfxn2, Sfxn3, Sfxn4, Sfxn5,
Sgca, Sgcb, Sgcd, Sgce, Sgcg, Sgcz, Sgf29, Sgip1, Sgk1, Sgk2, Sgk3, Sgms1, Sgms2, Sgo1, Sgo2, Sgpl1, Sgpp1, Sgpp2, Sgsh, Sgsm1, Sgsm2, Sgsm3, Sgta, Sgtb, Sh2b1,
Sh2b2, Sh2b3, Sh2d1a, Sh2d1b1, Sh2d2a, Sh2d3c, Sh2d4a, Sh2d5, Sh2d6, Sh3bgr, Sh3bgrl, Sh3bgrl2, Sh3bgrl3, Sh3bp1, Sh3bp2, Sh3bp4, Sh3bp5, Sh3bp5l, Sh3d19, Sh3gl1, Sh3gl2, Sh3gl3, Sh3glb1, Sh3glb2, Sh3kbp1,
Sh3pxd2a, Sh3pxd2b, Sh3rf1, Sh3rf2, Sh3rf3, Sh3tc1, Sh3tc2, Sh3yl1, Shank1, Shank2, Shank3, Sharpin, Shb, Shbg, Shc1, Shc2, Shc3, Shc4, Shcbp1, Shcbp1l, Shd, She, Shf, Shfl, Shisa3,
Shisa4, Shisa5, Shisa6, Shisa7, Shisa9, Shisal1, Shisal2a, Shkbp1, Shld1, Shld2, Shmt1, Shmt2, Shoc1, Shoc2, Shox2, Shpk, Shprh, Shq1, Shroom1, Shroom2, Shroom3, Shroom4, Siae, Siah1a, Siah1b,
Siah2, Sidt1, Sidt2, Sigirr, Siglec1, Siglec15, Siglec5, Siglece, Siglecg, Siglech, Siglecl2, Sigmar1, Sik1, Sik2, Sik3, Sike1, Sil1, Sim1, Sim2, Simc1, Sin3a, Sin3b, Sinhcaf, Sipa1, Sipa1l1,
Sipa1l2, Sipa1l3, Sir2l1, Siral2, Sirpa, Sirpb1a, Sirpb1b, Sirpb1c, Sirpd, Sirt1, Sirt2, Sirt3, Sirt4, Sirt5, Sirt6, Sirt7, Sit1, Siva1, Six1, Six3, Six4, Six5, Six6, Ska1, Ska2,
Ska3, Skap1, Skap2, Ski, Skic2, Skic3, Skic8, Skida1, Skil, Skint11, Skint2, Skint4, Skint6, Skint9, Skor1, Skp1, Skp2, Sla, Sla2, Slain1, Slain2, Slamf1, Slamf6, Slamf7, Slamf8,
Slamf9, Slbp, Slc10a1, Slc10a2, Slc10a3, Slc10a4-ps, Slc10a5, Slc10a6, Slc10a7, Slc11a1, Slc11a2, Slc12a1, Slc12a2, Slc12a3, Slc12a4, Slc12a5, Slc12a6, Slc12a7, Slc12a8, Slc12a9, Slc13a1, Slc13a2, Slc13a3, Slc13a4, Slc13a5,
Slc14a1, Slc14a2, Slc15a1, Slc15a2, Slc15a3, Slc15a4, Slc15a5, Slc16a1, Slc16a10, Slc16a11, Slc16a12, Slc16a13, Slc16a14, Slc16a2, Slc16a3, Slc16a4, Slc16a5, Slc16a6, Slc16a7, Slc16a8, Slc16a9, Slc17a1, Slc17a2, Slc17a3, Slc17a4,
Slc17a5, Slc17a6, Slc17a7, Slc17a8, Slc17a9, Slc18a1, Slc18b1, Slc19a1, Slc19a2, Slc19a3, Slc1a1, Slc1a2, Slc1a3, Slc1a4, Slc1a5, Slc1a6, Slc1a7, Slc20a1, Slc20a2, Slc22a1, Slc22a12, Slc22a13, Slc22a14, Slc22a15, Slc22a17,
Slc22a19, Slc22a2, Slc22a20, Slc22a21, Slc22a22, Slc22a23, Slc22a26, Slc22a27, Slc22a28, Slc22a29, Slc22a3, Slc22a30, Slc22a4, Slc22a5, Slc22a6, Slc22a7, Slc23a1, Slc23a2, Slc23a3, Slc23a4, Slc24a1, Slc24a2, Slc24a3, Slc24a4, Slc24a5,
Slc25a1, Slc25a10, Slc25a11, Slc25a12, Slc25a13, Slc25a14, Slc25a15, Slc25a16, Slc25a17, Slc25a18, Slc25a19, Slc25a2, Slc25a20, Slc25a21, Slc25a22, Slc25a23, Slc25a24, Slc25a25, Slc25a26, Slc25a27, Slc25a28, Slc25a29, Slc25a3, Slc25a30, Slc25a31,
Slc25a32, Slc25a33, Slc25a34, Slc25a35, Slc25a36, Slc25a38, Slc25a39, Slc25a4, Slc25a40, Slc25a41, Slc25a42, Slc25a43, Slc25a44, Slc25a45, Slc25a46, Slc25a47, Slc25a5, Slc25a51, Slc25a53, Slc25a54, Slc26a1, Slc26a10, Slc26a11, Slc26a2, Slc26a3,
Slc26a4, Slc26a5, Slc26a6, Slc26a7, Slc26a8, Slc26a9, Slc27a1, Slc27a2, Slc27a3, Slc27a4, Slc27a5, Slc27a6, Slc28a1, Slc28a2, Slc28a2b, Slc28a3, Slc29a1, Slc29a2, Slc29a3, Slc29a4, Slc2a1, Slc2a10, Slc2a12, Slc2a13, Slc2a2,
Slc2a3, Slc2a4, Slc2a5, Slc2a6, Slc2a8, Slc2a9, Slc30a1, Slc30a10, Slc30a2, Slc30a3, Slc30a4, Slc30a5, Slc30a6, Slc30a7, Slc30a9, Slc31a1, Slc31a2, Slc32a1, Slc33a1, Slc33a2, Slc34a1, Slc34a2, Slc34a3, Slc35a1, Slc35a2,
Slc35a3, Slc35a4, Slc35a5, Slc35b1, Slc35b2, Slc35b3, Slc35b4, Slc35c1, Slc35d1, Slc35d2, Slc35d3, Slc35e1, Slc35e2, Slc35e3, Slc35e4, Slc35f3, Slc35f4, Slc35f5, Slc35f6, Slc35g1, Slc35g2, Slc35g3, Slc35h1, Slc36a1, Slc36a2,
Slc36a4, Slc37a1, Slc37a2, Slc37a3, Slc37a4, Slc38a1, Slc38a10, Slc38a11, Slc38a12, Slc38a2, Slc38a3, Slc38a4, Slc38a6, Slc38a7, Slc38a8, Slc38a9, Slc39a1, Slc39a10, Slc39a11, Slc39a13, Slc39a14, Slc39a2, Slc39a3, Slc39a4, Slc39a5,
Slc39a6, Slc39a7, Slc39a8, Slc39a9, Slc3a1, Slc3a2, Slc40a1, Slc41a1, Slc41a2, Slc41a3, Slc43a1, Slc43a2, Slc43a3, Slc44a1, Slc44a2, Slc44a3, Slc44a4, Slc44a5, Slc45a1, Slc45a2, Slc45a3, Slc45a4, Slc46a1, Slc46a3, Slc47a1,
Slc47a2, Slc48a1, Slc49a3, Slc49a4, Slc4a1, Slc4a10, Slc4a11, Slc4a1ap, Slc4a2, Slc4a3, Slc4a4, Slc4a5, Slc4a7, Slc4a8, Slc4a9, Slc50a1, Slc51b, Slc52a2, Slc52a3, Slc5a10, Slc5a11, Slc5a12, Slc5a2, Slc5a3, Slc5a4b,
Slc5a5, Slc5a6, Slc5a7, Slc5a8, Slc5a9, Slc60a1, Slc60a2a, Slc60a2b, Slc60a2c, Slc61a1, Slc66a1, Slc66a2, Slc66a3, Slc67a1, Slc67a2, Slc68a1, Slc68a2, Slc6a1, Slc6a11, Slc6a12, Slc6a13, Slc6a16, Slc6a17, Slc6a19, Slc6a2,
Slc6a20a, Slc6a20b, Slc6a21, Slc6a3, Slc6a4, Slc6a5, Slc6a6, Slc6a7, Slc6a8, Slc6a9, Slc71a2, Slc72a1, Slc75a1, Slc7a1, Slc7a10, Slc7a11, Slc7a12, Slc7a13, Slc7a14, Slc7a15, Slc7a2, Slc7a3, Slc7a4, Slc7a5, Slc7a6,
Slc7a6os, Slc7a7, Slc7a8, Slc8a1, Slc8a2, Slc8a3, Slc8b1, Slc9a1, Slc9a2, Slc9a3, Slc9a4, Slc9a5, Slc9a6, Slc9a7, Slc9a8, Slc9a9, Slc9b1, Slc9b2, Slc9c1, Slc9d1, Slco1a1, Slco1a4, Slco1a5, Slco1a6, Slco1a7,
Slco1a8, Slco1b2, Slco2a1, Slco2b1, Slco3a1, Slco4a1, Slco4c1, Slco5a1, Slf1, Slf2, Slfn1, Slfn2, Slfn3, Slfn4, Slfn5, Slfn8, Slfn9, Slfnl1, Slirp, Slit1, Slit2, Slit3, Slitrk1, Slitrk2, Slitrk5,
Slk, Slmap, Sln, Slpi, Sltm, Slu7, Slurp1, Slurp2, Slx1b, Slx4, Slx4ip, Slx9, Smad1, Smad2, Smad3, Smad4, Smad5, Smad6, Smad7, Smad9, Smagp, Smap1, Smap2, Smarca4, Smarca5,
Smarcad1, Smarcal1, Smarcb1, Smarcc1, Smarcc2, Smarcd1, Smarcd2, Smarcd3, Smarce1, Smc1a, Smc1b, Smc2, Smc3, Smc4, Smc5, Smc6, Smchd1, Smco1, Smco2, Smco4, Smcp, Smcr8, Smdt1, Smg1, Smg5
